Organism: Drosophila melanogaster
Source: Gene Ontology annotations
Aspect: biological process
Evidence codes: ISS sequence or structural similarity

Genes annotated directly (1):
- AnxB11 (Annexin B11): involved in, ISS

Further genes annotated to more specific terms (2):
- Camta (Calmodulin-binding transcription activator)
- Stim (Stromal interaction molecule)

GO term: response to calcium ion
Any process that results in a change in state or activity of a cell or an organism (in terms of movement, secretion, enzyme production, gene expression, etc.) as a result of a calcium ion stimulus.
Identifier: GO:0051592
Synonyms: response to Ca2+ ion
Parent terms: is a response to metal ion
Child terms with annotated genes: detection of calcium ion (1); cellular response to calcium ion (1)
